Compounds and their targets, Probes & Drugs
Organism: Homo sapiens

N-(6-chloro-1H-indazol-3-yl)butyramide: GSK3B (biochemical pActivity 6.45)
RO3301767-000: GSK3B (biochemical pActivity 6.46); TBK1 (biochemical pActivity 6.64)
PD186974: GSK3B (biochemical pActivity 6.58)
SB-642057: GSK3B (biochemical pActivity 6.62); GSK3A (biochemical pActivity 6.62)
PD226496: GSK3B (biochemical pActivity 6.68); GSK3A (biochemical pActivity 6.16); POLB (biochemical pActivity 4.8)
N-(6-bromo-1H-indazol-3-yl)butyramide: GSK3B (biochemical pActivity 6.7)
PD186978: GSK3B (biochemical pActivity 6.71)
PD218948: GSK3B (biochemical pActivity 6.75); GSK3A (biochemical pActivity 8.05)
PD120367: GSK3B (biochemical pActivity 6.75; cellular pActivity 5.7); CDK2 (biochemical pActivity 6.2)
GW818941X: GSK3B (biochemical pActivity 6.92)
COB-187: GSK3B (biochemical pActivity 6.99); GSK3A (biochemical pActivity 7.08)
PD186967: GSK3B (biochemical pActivity 7.03)
Schisandrin B (Sch B): GSK3B (biochemical pActivity 7.09)
GSK-3β inhibitor 10: GSK3B (biochemical pActivity 7.09)
PD005098: GSK3B (biochemical pActivity 7.1); CDK2 (biochemical pActivity 6.92)
PD186968: GSK3B (biochemical pActivity 7.12)
WAY-347806: GSK3B (biochemical pActivity 7.19)
Indirubin-3'-oxime: GSK3B (biochemical pActivity 7.26)
TCS 2002: GSK3B (biochemical pActivity 7.28)
PD132171: GSK3B (biochemical pActivity 7.28; cellular pActivity 7.28)
Spiroquinolone derivative 1: GSK3B (biochemical pActivity 7.44; cellular pActivity 5.5)
PQ-1: GSK3B (biochemical pActivity 7.46)
PD083514: GSK3B (biochemical pActivity 7.46); CDK2 (biochemical pActivity 5.97)
TROVAFLOXACIN: GSK3B (biochemical pActivity 7.5); FLT4 (biochemical pActivity 7.5); EPHA2 (biochemical pActivity 6.4)
PD180963: GSK3B (biochemical pActivity 7.58)
GW829874X: GSK3B (biochemical pActivity 7.6)
RO3245084-000: GSK3B (biochemical pActivity 7.66); PRKCA (biochemical pActivity 6.42)
TC-G 24: GSK3B (biochemical pActivity 7.77)
N,8-diphenyl-9H-purin-6-amine: GSK3B (biochemical pActivity 7.8)
GSK-3beta inhibitor XI: GSK3B (biochemical pActivity 7.95)
GW827099X: GSK3B (biochemical pActivity 8.0)
PYRAZOLOPYRIDAZINE 2: GSK3B (biochemical pActivity 8.0; cellular pActivity 7.92); CDK2 (biochemical pActivity 7.3); CDK4 (biochemical pActivity 6.72)
PD127984: GSK3B (biochemical pActivity 8.1); GSK3A (biochemical pActivity 8.4)
GW817394X: GSK3B (biochemical pActivity 8.1); PIK3CA (inhibitor; biochemical pActivity 6.62)
BIP-135: GSK3B (biochemical pActivity 8.15)
PD128645: GSK3B (biochemical pActivity 8.15); CYP1A2 (biochemical pActivity 4.73); GSK3BETA (biochemical pActivity 8.15)
TPKI-92: GSK3B (biochemical pActivity 8.19)
BRD0209: GSK3B (biochemical pActivity 8.3)
PD081291: GSK3B (biochemical pActivity 8.3); CDK2 (biochemical pActivity 6.35)
GSK-3β inhibitor 1: GSK3B (biochemical pActivity 8.38)
